GO term: supercoiled DNA binding
Species: Escherichia coli K-12
Database: Gene Ontology annotations
Description: Binding to supercoiled DNA. For example, during replication and transcription, template DNA is negatively supercoiled in the receding downstream DNA and positively supercoiled in the approaching downstream DNA.
Identifier: GO:0097100
Parent terms: is a double-stranded DNA binding
Aspect: molecular function
Evidence codes: IDA direct assay

Complexes and other annotated entities (1):
- Topoisomerase IV: enables, IDA PMID:16023670
